Organism: Homo sapiens
Source: Enrichr library Rummagene transcription factors
Set type: gene sets mined from supplementary tables of open-access papers
Resource: https://rummagene.com/

Genes (49):
- PPFIA1 (PPFI scaffold protein A1)
- TRAPPC10 (trafficking protein particle complex subunit 10)
- SMN2 (survival of motor neuron 2, centromeric)
- POLR3B (RNA polymerase III subunit B)
- NAPG (NSF attachment protein gamma)
- ATAD2 (ATPase family AAA domain containing 2)
- SAMD3 (sterile alpha motif domain containing 3)
- HSP90AB3P (heat shock protein 90 alpha family class B member 3, pseudogene)
- RPLP1 (ribosomal protein lateral stalk subunit P1)
- LASP1 (LIM and SH3 protein 1)
- PHF8 (PHD finger protein 8)
- TMED9 (transmembrane p24 trafficking protein 9)
- TSEN34 (tRNA splicing endonuclease subunit 34)
- SQLE (squalene epoxidase)
- MRPL53 (mitochondrial ribosomal protein L53)
- TMEM200A (transmembrane protein 200A)
- TRIM69 (tripartite motif containing 69)
- LMAN1L (lectin, mannose binding 1 like)
- INTS8 (integrator complex subunit 8)
- TIMP4 (TIMP metallopeptidase inhibitor 4)
- CTNNB1 (catenin beta 1)
- HMOX2 (heme oxygenase 2)
- VGLL3 (vestigial like family member 3)
- DLGAP4 (DLG associated protein 4)
- TYSND1 (trypsin like peroxisomal matrix peptidase 1)
- SEPHS1 (selenophosphate synthetase 1)
- YEATS4 (YEATS domain containing 4)
- DPH7 (diphthamide biosynthesis 7)
- DR1 (down-regulator of transcription 1)
- RPS26 (ribosomal protein S26)
- NIPAL3 (NIPA like domain containing 3)
- NT5DC3 (5'-nucleotidase domain containing 3)
- SMN1 (survival of motor neuron 1, telomeric)
- SAP30 (Sin3A associated protein 30)
- FOXQ1 (forkhead box Q1)
- HPS1 (HPS1 biogenesis of lysosomal organelles complex 3 subunit 1)
- LSM3 (LSM3 homolog, U6 small nuclear RNA and mRNA degradation associated)
- PCDHGA2 (protocadherin gamma subfamily A, 2)
- AK2 (adenylate kinase 2)
- RPS26P11 (ribosomal protein S26 pseudogene 11)
- FYN (FYN proto-oncogene, Src family tyrosine kinase)
- HSP90AB1 (heat shock protein 90 alpha family class B member 1)
- PLIN2 (perilipin 2)
- FCF1 (FCF1 rRNA-processing protein)
- MRFAP1L1 (Morf4 family associated protein 1 like 1)
- BNIP3L (BCL2 interacting protein 3 like)
- PSMD7 (proteasome 26S subunit, non-ATPase 7)
- MRFAP1 (Morf4 family associated protein 1)
- ARHGAP20 (Rho GTPase activating protein 20)

Gene set: PMC3702285-cddis2013211x6.pdf-353-IRX3 IRX3
Study: PMC3702285
